GO term: fatty acid elongation, monounsaturated fatty acid
Species: Aspergillus nidulans FGSC A4
Database: Gene Ontology annotations
Description: Elongation of a fatty acid chain into which one C-C double bond has been introduced.
Identifier: GO:0034625
Parent terms: is a fatty acid elongation, unsaturated fatty acid
Aspect: biological process
Evidence codes: IBA biological aspect of ancestor

Genes annotated directly (3):
- ANIA_06435 (elongation of very long chain fatty acids protein): involved in, IBA
- ANIA_08117 (elongation of very long chain fatty acids protein): involved in, IBA
- ANIA_00981 (elongation of very long chain fatty acids protein): involved in, IBA
